Breast_Bienkowska09_30genes
Homo sapiens, GeneSigDB

Table S4. The 30 best predictive genes for progression to metastasis prognosis as ranked by the gene predictive index. The top eight genes constitute the best predictor. The genes highlighted in bold are among the original 70-gene signature set.

Tissue: Breast
Study organism: Human
Platform: affy_U133Plus2
Source paper: PMID 19699293, TableS41

Genes (23):
CA9, TSPYL5, FBP1, INPP5J, MMP9, OPN3, NPY1R, HSD17B14, RAD21, SLC37A1, TCN1, NUP210, RERGL, TK1, EBF4, ALDH3A2, ITGBL1, IGFBP5, SCUBE2, IFITM1, FGF18, CCNE2, ECI2
